Organism: Escherichia coli K-12
Source: Gene Ontology annotations
Aspect: biological process
Evidence codes: IBA biological aspect of ancestor; IDA direct assay; IEA electronic annotation; IMP mutant phenotype; NAS non-traceable author statement

Genes annotated directly (10):
- sdhD (succinate:quinone oxidoreductase, membrane protein SdhD): acts upstream of or within, IMP PMID:9521736 | involved in, IBA
- ccmB: involved in, NAS PMID:24044352; IEA
- ccmH (holocytochrome c synthase CcmH component): acts upstream of or within, IMP PMID:9914305 | involved in, IDA PMID:19629033; IEA
- ccmF (holocytochrome c synthase CcmF component): involved in, IDA PMID:19629033; IEA
- ccmA: involved in, NAS PMID:24044352; IEA
- sdhC (succinate:quinone oxidoreductase, membrane protein SdhC): acts upstream of or within, IMP PMID:9521736
- ccmE (periplasmic heme chaperone): involved in, NAS PMID:24044352; IEA
- ccmG (thiol:disulfide oxidoreductase CcmG): acts upstream of or within, IMP PMID:9537397 | involved in, IEA; IBA
- ccmD: involved in, NAS PMID:24044352; IEA
- ccmC: involved in, NAS PMID:24044352; IEA

Genes annotated directly: involved in, IEA (4):
- nrfF (putative formate-dependent nitrite reductase complex subunit NrfF)
- dsbD (thiol-disulfide exchange protein DsbD)
- nrfE
- ypjD

Complexes and other annotated entities (2):
- CcmABCDE system I cytochrome c biogenesis complex: involved in, NAS PMID:24044352
- CcmFH system I cytochrome c biogenesis complex: involved in, IDA PMID:19629033

GO term: cytochrome complex assembly
The aggregation, arrangement and bonding together of a cytochrome complex. A cytochrome complex is a protein complex in which at least one of the proteins is a cytochrome, i.e. a heme-containing protein involved in catalysis of redox reactions.
Identifier: GO:0017004
Parent terms: is a protein-containing complex assembly
Child terms with annotated genes: cytochrome c-heme linkage (1)
